Organism: Homo sapiens
Source: Harmonizome dataset HMDB Metabolites of Enzymes
Set type: metabolite
Association: protein-metabolite associations by manual literature curation
Measurement: association by literature curation

Genes (77):
ABCB4, APOA5, ARFGAP1, ATP10A, ATP10B, ATP10D, ATP11A, ATP11B, ATP11C, ATP8A1, ATP8A2, ATP8B1, ATP8B2, ATP8B3, ATP8B4, ATP9A, BDH1, CEPT1, CHKA, CHPT1, CLC, LCAT, LPCAT1, LPCAT2, LPCAT3,
LRAT, LYPLA1, LYPLA2, MOGAT2, PCTP, PCYT1A, PCYT1B, PEBP1, PEBP4, PEMT, PITPNA, PITPNB, PITPNM1, PITPNM2, PITPNM3, PLA2G10, PLA2G12A, PLA2G12B, PLA2G15, PLA2G1B, PLA2G2A, PLA2G2C, PLA2G2D, PLA2G2E, PLA2G2F,
PLA2G3, PLA2G4A, PLA2G4B, PLA2G4C, PLA2G4D, PLA2G4E, PLA2G4F, PLA2G5, PLA2G6, PLB1, PLCD3, PLD1, PLD2, PLD3, PLD4, PLD6, PLSCR1, PLSCR2, PLSCR3, PLSCR4, PLSCR5, PLTP, PNPLA6, PTDSS1, SCGB1A1,
SGMS1, SGMS2

Gene list: PC(18:2(9Z,12Z)/24:0)
Link: http://www.hmdb.ca/metabolites/HMDB08157
